Compound: PD086288
Species: Homo sapiens
Database: Probes & Drugs

Targets (11):
- CCND1 (cyclin D1): biochemical pActivity 6.16
- CCNE2 (cyclin E2): biochemical pActivity 8.3
- CDK2 (cyclin dependent kinase 2): biochemical pActivity 8.3
- CCNB3 (cyclin B3): biochemical pActivity 7.4
- CDK4 (cyclin dependent kinase 4): biochemical pActivity 6.16
- CCNB1 (cyclin B1): biochemical pActivity 7.4
- CDK1 (cyclin dependent kinase 1): biochemical pActivity 7.4
- CCND3 (cyclin D3): biochemical pActivity 6.16
- CCND2 (cyclin D2): biochemical pActivity 6.16
- CCNB2 (cyclin B2): biochemical pActivity 7.4
- CCNE1 (cyclin E1): biochemical pActivity 8.3
